# myoinhibitory hormone activity

Organism: Drosophila melanogaster
Source: Gene Ontology annotations
Aspect: molecular function
Evidence codes: IDA direct assay

The action characteristic of myostimulatory hormone, a peptide hormone that inhibits muscle contraction.

Genes annotated directly (1):
- AstC (Allatostatin C): enables, IDA PMID:11897399

Identifier: GO:0016085
Parent terms: is a hormone activity
